Organism: Gallus gallus
Source: Gene Ontology annotations
Aspect: biological process
Evidence codes: IEA electronic annotation

Genes annotated directly (1):
- SHH (sonic hedgehog): involved in, IEA

GO term: negative regulation of kidney smooth muscle cell differentiation
Any process that stops, prevents or reduces the frequency, rate or extent of kidney smooth muscle cell differentiation.
Identifier: GO:2000357
Parent terms: is a negative regulation of smooth muscle cell differentiation; is a regulation of kidney smooth muscle cell differentiation
Regulates: negatively regulates kidney smooth muscle cell differentiation
